# EPC1 (enhancer of polycomb 1)

Organism: Homo sapiens
Source: TFLink, small- and large-scale evidence

Targets (344):
NDUFAF5, RGS5, ALG12, EMC8, ESYT1, CRELD2, IPO8, XPOT, NDUFA11, MRPL4, ZBTB45, PPAT, LRRC59, REPIN1, DIMT1, FAHD1, WASHC2C, EZH2, MTHFD2, SOX7, SOHLH2, NME1, CCDC47, S100PBP, MRM1,
ZNF580, TMEM268, PTBP1, HRAS, MCM7, VWA8, MEMO1, ARHGDIA, VEGFA, BANF1, ZNF775, TRIM27, DNAJC19, PTMA, UBE2D3, SLC25A12, PIEZO1, BCAT1, EIF1AD, ASNS, DYNLT1, FADS1, BYSL, ANGEL1, ZKSCAN2,
THOC1, SNAI1, TBC1D8, BUD13, CAPRIN1, TARS1, FBXO41, ACTL8, PKM, PLD6, LSM14B, EIF3E, RANBP1, ZNHIT1, WTAP, BMERB1, CAMTA2, TRMT2A, CCDC106, HAGH, DHX15, PUS1, DDX42, TOMM5, KDM8,
ALG3, LRRC56, PARL, LARP7, OSTM1, RPSA, RBL1, MKRN3, UBA52, DNPH1, EIF5A, KPNB1, IPO11, MRPL3, ANPEP, MGME1, PPP5D1P, CCDC88A, RMI1, HEXIM2, NUS1, POM121, PMS2, ATG4C, SLC25A51,
TRA2B, UBE2S, SMIM12, SUPV3L1, RPS17, NCBP2AS2, NOP56, INTS1, ECE2, YWHAE, EIF2S3, ATF6, WDR43, ZNF518A, CALM3, METAP1D, MAPKAPK5, TIMM22, FLVCR1, GOT2, TSFM, PDE12, SUV39H2, TEX10, YBX1,
PDXK, LYSMD1, SETD1A, SLC3A2, PHAF1, BUD31, AIMP2, CAPZB, UTS2B, ANXA2, U2AF2, STX8, TRIAP1, CARNMT1, CDKL3, SCAMP5, ANP32B, RPL26, DHX37, CLTC, HMGA1, ZSCAN12, PRMT1, LARP1, LDHB,
STKLD1, COX4I1, SSU72, CCT2, ISG15, COMMD1, AP1G1, EIF4A1, DARS1, HNRNPUL1, QSER1, LSS, JADE1, KLHL21, RNF145, TAF5L, TRPC4AP, MVK, GFER, NCBP2, HNRNPF, ZGRF1, GATC, YTHDF2, GABPB1,
ATG4B, MMP15, MTHFD1L, MYADM, SCNM1, TPT1, SOD2, EEF1AKMT4-ECE2, F12, MGAT1, ANP32A, TMEM248, LONRF3, COA6, SLBP, COA5, MMAB, SCAP, CCDC86, TMEM63B, PIWIL4, PABPC1, GPN3, ZNF839, RNPS1,
SFXN4, CCNI, MAZ, EEF1AKMT4, FNTA, SPNS1, AP4B1, ZNF581, RTCB, AHNAK, GARS1, CALM1, RNF44, MED20, AURKB, KMT5B, MTLN, SF1, GBA1, NUDT9, TMED2, SKIDA1, OGT, KCNJ4, CERS6,
NFKB2, MRPS35, SNX5, CALM2, ADRM1, CCDC57, ARHGAP11A, NUF2, IZUMO4, MDN1, PTP4A2, DCLRE1B, PLOD3, GDI2, DECR2, CCT4, RAD23B, PGRMC2, RABGGTA, MRPL15, FBXW8, HES4, SPRYD4, CMSS1, ZGPAT,
SPRED1, BAP18, KICS2, CAD, CFAP52, DUS2, MOB3A, POLR2J, TBL1X, TCP11L2, UTP25, HERPUD1, RPL10A, UNC50, SUDS3, THAP4, DLAT, ESF1, ZP3, HDAC2, TM2D3, CCDC169, RAN, NELFCD, ZNF460,
CCNB1IP1, ZCCHC7, KDM5C, ADNP, RPL23A, DDX51, REX1BD, NAPG, MTG1, SURF4, G6PC3, USP3, LENG8, DIAPH1, NRAS, RPS26, TOB2, NOXO1, ZNF587B, CD63, RPL35A, FOXJ3, TXNL4A, NUCLEOLIN, GALE,
VMAC, PHF21A, GRK6, NDUFS1, POFUT2, DRC9, H3-3A, YARS1, DUS3L, CLUH, PEMT, MIPEP, AP4M1, PGM2L1, GSE1, RALGDS, WDR5, SNRNP35, GUSB, ESRRA, FZD5, B3GALNT2, TIMM13, TMEM250, NOC4L,
URB2, TMEM39A, PRSS21, SLC4A2, SNX12, ARFRP1, EPRS1, CNOT11, PINX1, KLF16, MRPL14, PDAP1, BRWD1, RANBP2, NME2, SEC31A, UBE2B, ARHGAP11B, ADSS1
